Organism: Homo sapiens
Source: Harmonizome dataset TargetScan Predicted Nonconserved microRNA Targets
Set type: microRNA
Association: target gene-microRNA associations predicted using nonconserved miRNA seed sequences
Measurement: association by computational motif search

Genes (334):
UGT2B7 RAB3C ZNF676 ZNF578 DYNC2LI1 THBS4 ANK2 ZNF267 ZNF845 CRACDL UGT2B10 ZNF681 ZNF682 LZTS1 ZNF43 BHMT2 ZNF737 PRKAG1 MAGEB1 ZNF816 CRYL1 ZNF610 GOLGA6L6 ZNF655 ZNF708
ZNF117 ZBTB33 GOLGA6L1 CMKLR2 ZBTB26 ZNF85 ZNF138 E2F6 ZNF28 KCNC2 ZNF700 USP24 MAF ZNF253 CMTR2 ZNF107 SMN2 CTSE SMN1 ZNF493 ZNF732 RO60 ZNF721 GPX8 DPY19L3
TSPAN12 C1orf87 CLEC2D CD69 CCNA2 SELENOW UGT2B28 MGAT4A PITHD1 NPAP1 ZNF844 RBPJ ZNF98 DPYD LUZP1 ZNF808 ZC3HAV1L ATP5MG NMUR2 MEGF10 ZBTB1 ZNF626 ZNF92 ZNF816-ZNF321P ZNF439
PI15 PRKAG3 SLITRK6 ZNF492 RAB8B ZNF91 INF2 SRSF11 RNF207 ANTXR2 ZNF83 GAD2 PKMYT1 POGLUT1 NUMBL NNT GLDC NUP62 ZNF701 AADACL3 CD24 SIM2 CYP17A1 ZNF718 OPRL1
IVD PGM1 ZNF208 PDIA4 ZNF765 MAP3K4 NRTN TRAF4 COX20 RHOB ZNF611 CTC1 ZNF483 VIL1 CCR4 HEATR5A IFT140 CREBRF TMEM212 ARID1B RGS9 UBE4B MGP CCDC185 MBLAC2
GSTK1 RAB38 CDCA2 LENEP MYO1D MAML3 ZNF677 SIGLEC5 STS GPX7 ANKRD65 PI16 ADA COL4A3 ZNF813 SELENBP1 ARL14 NR2E3 PPP3R2 REEP3 NUDT16 DNAJB12 ARHGEF3 GALNT16 ANKRD53
DOCK5 ZNF714 PCDH7 CCDC33 SERPINB13 TGFB3 MOBP KCNMB2 DUXA ZNF761 TMEM98 RASSF5 BLOC1S4 MTREX DCLK1 ST3GAL6 KBTBD6 ARFIP1 TLL2 TESMIN UBE2A LTBP2 MRM1 ZNF449 POU2F3
ZNF468 CORIN ANO10 TNKS2 UPP2 IGF2BP2 GCSAML TSC1 PADI4 CCDC28A SNX11 ACOT13 PHLDA3 TSPAN32 DPEP3 ZNF440 CHORDC1 DLX6 DISC1 HEPHL1 FOXRED2 SLMAP HECW1 SERINC5 CLN5
ZNF506 PCDHB13 TLR7 TAX1BP1 AGFG1 CCDC9B ZNF347 GNRHR RYK SEMA5A TPP2 ZNF430 NUDT11 RDH11 SMIM43 TIFA KCTD17 PRF1 PRKAG2 MCU KIF24 MAP4K3 FCMR ZXDC ARL8B
CPNE1 SERBP1 PIK3R3 RANBP9 HMGB3 MUC20 ZNF665 PDE1A ITGA9 DNAL1 TRIM23 BET1 TAP2 FKBP9 DYNLT1 MOB3C C10orf53 GOLGB1 BBX RPS4X ABCB5 PHF12 ZNF521 PLAC8 ZNF780A
VEZT WLS TMEM132C IFT38 FAM216B TCL1A TUFT1 ZNF716 ZNF480 MTHFR PIGS IDH3G MMP2 ADGRF3 MYCL EPHA4 TMEM52B RGS7BP SMC1A MARF1 LRRCC1 OSGIN2 BPNT1 GSR SRP72
UBE2D1 GBP4 GNPTAB CYP19A1 UBE2O BTG2 HLA-E TRIM26 DEPDC1 FAM47E PMAIP1 MON2 BAGE5 ANO6 SCAMP1 ASPH SLC1A3 MYO3A BAGE4 BAGE2 YWHAQ ZNF10 NIN IGFBP5 MAGEB2
SLC25A20 KRT38 DNAAF6 DPY19L4 BAGE3 CD59 HAP1 ZNF567 RAB2A NPC1 CARTPT CAPN7 B3GALNT1 TMC7 AKAP14 GOLM2 RBFOX1 PLAA ARHGEF4 SEC31B RNF213 RBBP6 TMEM201 AGBL4 SEC14L3
NFKBIZ TCEAL1 EHHADH RNF182 CCDC69 ZNF766 IER5 KIF16B ACBD7

Gene list: hsa-miR-3064-3p
Link: http://www.targetscan.org/cgi-bin/targetscan/vert_70/targetscan.cgi?mirg=hsa-miR-3064-3p
